CEM
Caenorhabditis elegans, Alliance of Genome Resources curated wild-type expression

Neuron class of four male-specific neurons associated with cephalic sensilla.

Identifier: WBbt:0005246
Parent terms: is a male-specific anatomical entity; is a sensory neuron; is a head neuron; is a ciliated neuron
Child terms with annotated genes: CEMVR (33); CEMVL (32); CEMDR (33); CEMDL (33)

Genes expressed here (1):
- tba-6 (Tubulin alpha chain): (Nematoda Life Stage, in situ reporter) PMID:28318980

Further genes annotated to more specific terms (34):
- lov-1 (Location of vulva defective 1)
- cho-1 (High-affinity choline transporter 1)
- flp-19 (WANQVRF-amide)
- enpp-1 (Ectonucleotide pyrophosphatase/phosphodiesterase C27A7.1;NUC domain-containing protein)
- stam-1 (Signal transducing adapter molecule 1)
- nphp-4 (uncharacterized protein)
- cil-7 (CILiary localization)
- ttll-11 (Tubulin polyglutamylase ttll-11)
- pkd-2 (Polycystin-2)
- tbb-4 (Tubulin beta-4 chain)
- trf-1 (TNF Receptor Associated Factor (TRAF) homolog)
- ceh-30 (Homeobox protein ceh-30)
- osm-3 (Osmotic avoidance abnormal protein 3)
- ccpp-1 (Cytosolic carboxypeptidase 1)
- osm-6 (Intraflagellar transport protein 52 C-terminal domain-containing protein)
- daf-19 (RFX-like transcription factor daf-19)
- dmsr-12 (G-protein coupled receptors family 1 profile domain-containing protein)
- osm-9 (Ion transport domain-containing protein)
- daf-37 (G-protein coupled receptor daf-37)
- klp-6 (Kinesin-like protein)
- cwp-5 (Coexpressed With Polycystins)
- mcm-3 (DNA replication licensing factor MCM3)
- unc-17 (Vesicular acetylcholine transporter unc-17)
- ida-1 (Receptor-type tyrosine-protein phosphatase-like ida-1)
- srg-5 (Serpentine receptor class gamma-5)
- atp-2 (ATP synthase subunit beta, mitochondrial)
- srr-7 (Gustatory receptor)
- srw-97 (G-protein coupled receptors family 1 profile domain-containing protein)
- unc-86 (Transcription factor unc-86)
- nphp-1 (Nephrocystin-1-like protein)
- F49C5.12 (uncharacterized protein)
- srd-32 (Serpentine receptor class delta-32)
- sid-2 (Systemic RNA interference defective protein 2)
- nphp-2 (ANK_REP_REGION domain-containing protein)
